Organism: Rattus norvegicus
Source: Gene Ontology annotations
Aspect: cellular component
Evidence codes: IBA biological aspect of ancestor

Genes annotated directly (1):
- Pik3r4 (phosphoinositide-3-kinase, regulatory subunit 4): is active in, IBA

GO term: nucleus-vacuole junction
An organelle membrane contact site formed between the vacuole membrane and the outer nuclear membrane. In S. cerevisiae these contacts are mediated through direct physical interaction between Vac8p and Nvj1p.
Identifier: GO:0071561
Synonyms: nucleus-vacuole membrane contact site; NV junction; NVJ
Parent terms: is a organelle membrane contact site
